autosomal dominant adult-onset proximal spinal muscular atrophy
Xenopus tropicalis, Alliance of Genome Resources disease annotations

A spinal muscular atrophy characterized by adult-onset of slowly progressive, proximal muscular weakness with fasciculations and absent/hypoactive deep tendon reflexes, without bulbar or pyramidal involvement that has material basis in heterozygous mutation in VAPB on 20q13.

Identifier: DOID:0111194
Synonyms: autosomal dominant adult-onset proximal SMA; autosomal dominant late-onset spinal muscular atrophy, Finkel type; Finkel disease; Finkel Late-Adult Type SMA; SMAFK; SPINAL MUSCULAR ATROPHY, LATE-ONSET, FINKEL TYPE
Parent terms: is a spinal muscular atrophy
Evidence codes: IEA electronic annotation

Associated genes (2):
- vapb (VAMP (vesicle-associated membrane protein)-associated protein B and C): implicated via orthology, IEA based on VAPB (Hsa), Vap33 (Dme)
- vapa (VAMP associated protein A): implicated via orthology, IEA based on Vap33 (Dme)
